Organism: Mus musculus (genes given as human orthologs)
Source: Harmonizome dataset MPO Gene-Phenotype Associations
Set type: phenotype
Association: gene-phenotype associations from phenotyping studies of knockout mice
Measurement: association by various assays depending on phenotype

Genes (25):
ACVR2A, APAF1, CCDC169-SOHLH2, CIRBP, DHH, DMRTC2, EHD1, ETV5, FANCM, FSHB, FSHR, HELQ, HMGA2, JMJD1C, MCM9, NXF2, PAFAH1B1, PHYH, PIWIL2, RAD18, RANBP9, RNF8, TDRD9, USP1, ZBTB16

Gene list: abnormal spermatogonia morphology
any structural anomaly of the large unspecialized male germ cells that give rise to spermatocytes (Mammalian Phenotype Ontology, MP_0006378)
Link: http://www.informatics.jax.org/searches/Phat.cgi?id=MP:0006378
